# Dph3

Organism: Mus musculus
Source: miEAA, miRTarBase mature

microRNAs (4):
- mmu-miR-3473c
- mmu-miR-193b-3p
- mmu-miR-193a-3p
- mmu-miR-301b-3p
